CCND2-AS1 (CCND2 antisense RNA 1)
Homo sapiens, LncTarD

Positively regulated targets (2):
- CDH2 (cadherin 2): Papillary thyroid carcinoma, cell invasion(+);cell migration(+); PMID 29366479
- VIM (vimentin): Papillary thyroid carcinoma, cell invasion(+);cell migration(+); PMID 29366479
